Organism: Bos taurus
Source: Gene Ontology annotations
Aspect: biological process
Evidence codes: IBA biological aspect of ancestor; IDA direct assay; IEA electronic annotation; ISS sequence or structural similarity

Genes annotated directly (8):
- CARTPT (CART prepropeptide): involved in, IEA; ISS; IBA
- GDF15 (growth differentiation factor 15): involved in, IBA; IEA
- GFRAL (GDNF family receptor alpha like): involved in, IEA
- INS (insulin): involved in, IDA (happens during lactation) PMID:12881203
- LEP (leptin): involved in, IEA; ISS
- MC4R (melanocortin 4 receptor): involved in, IEA
- NENF (neudesin neurotrophic factor): involved in, ISS; IEA
- SPX (spexin hormone): involved in, ISS

Further genes annotated to more specific terms (3):
- BBS2 (Bardet-Biedl syndrome 2)
- BBS4 (Bardet-Biedl syndrome 4)
- MKKS (MKKS centrosomal shuttling protein)

GO term: negative regulation of appetite
Any process that reduces appetite.
Identifier: GO:0032099
Synonyms: down regulation of appetite; down-regulation of appetite; downregulation of appetite
Parent terms: is a negative regulation of response to food; is a regulation of appetite
Child terms with annotated genes: negative regulation of appetite by leptin-mediated signaling pathway (4)
